# PD006570

Organism: Homo sapiens
Source: Probes & Drugs

Targets (6):
- PTPN6 (protein tyrosine phosphatase non-receptor type 6): biochemical pActivity 4.8
- PTPN1 (protein tyrosine phosphatase non-receptor type 1): inhibitor; biochemical pActivity 5.1
- PTPRB (protein tyrosine phosphatase receptor type B): biochemical pActivity 5.22
- PTPRC (protein tyrosine phosphatase receptor type C): biochemical pActivity 4.25
- PTPN2 (protein tyrosine phosphatase non-receptor type 2): biochemical pActivity 4.85
- PTPRE (protein tyrosine phosphatase receptor type E): biochemical pActivity 4.18
